Set: Advanced sleep phase syndrome familial
Species: Homo sapiens
Database: Enrichr library Rare Diseases GeneRIF ARCHS4 Predictions
Set type: genes associated with a disease
Resource: https://www.ncbi.nlm.nih.gov/gene/about-generif

Genes (200):
ABCA2, ABLIM1, ABR, ACAP3, ADD1, AFF4, ANAPC2, ANKRD52, APP, ARHGAP35, ARHGEF11, ARHGEF12, ARHGEF17, ATN1, ATP2A2, ATXN1L, ATXN7L3, BCL2L2, BCL9L, BTBD2, CAMTA2, CBX7, CCDC85C, CDC42BPB, CEP170B,
CHD3, CIC, CLSTN3, COBL, CREBBP, CTIF, CUL9, DAB2IP, DDX17, DMPK, DNAJB2, DUSP8, DVL1, DVL3, DYNLL2, ECHDC2, EEIG1, EP300, ERF, FAM168A, FAM168B, FBRS, FOSL2, FYCO1, GIT1,
GNB1, HECTD4, HIP1R, HIPK2, HIVEP2, HTT, IDS, INPPL1, IQSEC1, IRS2, JUND, KDM2A, KDM5C, KHNYN, KIF13A, KIF1C, KLC2, KLF13, KLF9, KMT2B, LENG8, LMTK2, LTBP3, LYNX1, MADD,
MAFK, MAN2C1, MAP3K10, MAP4, MAP7D1, MAPK8IP3, MAPKBP1, MARF1, MECP2, MEF2D, MFN2, MGRN1, MICAL3, MINK1, MLLT6, MPRIP, MROH1, MTCL2, MTSS2, MXD4, MYO18A, NACC2, NCOR2, NEURL4, NFE2L1,
NFIC, NFIX, NISCH, NPIPA1, NR1D1, NR1D2, NUMA1, PACS1, PHF2, PI4KA, PIP5K1C, PITPNM2, PKD1, PKD1P1, PLCH2, PLEKHM2, PPP1R12C, PPP3R1, PRKACA, PRR12, PRRC2A, PRRC2B, PTPN23, RAB11FIP3, RAB11FIP5,
RAB5B, RAI1, RALGDS, RERE, REXO1, RHOB, RHOBTB2, RP11-958N24.1, RTEL1-TNFRSF6B, SBF1, SCAF1, SEC16A, SETD1A, SETD1B, SETD7, SF1, SGSM2, SH3GLB2, SH3PXD2A, SIK2, SIK3, SIN3B, SKI, SLC12A4, SMCR8,
SMURF1, SNRNP70, SPOCK2, SPTAN1, SPTBN1, SRCAP, SRRM2, SUPT6H, SYNGAP1, SYNPO, SYT7, TAOK2, TBC1D9B, TEF, TEX2, THRA, TLE5, TMEM127, TMEM184B, TMEM259, TNK2, TNRC18, TNS1, TNS2, TOM1L2,
TP53INP2, TPCN1, TRAK1, TRAPPC10, TRIM8, TSPYL2, UBR4, ULK1, UPF1, VPS13D, WDFY3, WDTC1, WNK1, ZBTB4, ZBTB47, ZC3H7B, ZCCHC14, ZER1, ZFP91, ZHX3, ZMIZ2, ZNF276, ZNF592, ZNF865, ZSWIM8
